r8 part of the paragigantocellular nucleus
Mus musculus, Enrichr library Allen Brain Atlas

Set type: genes expressed above or below the brain average in a brain structure
Resource: http://www.brain-map.org/

Up-regulated or higher (301):
Abca4, Abhd10, Abhd11, Abtb2, Acsl1, Adam17, Adam19, Adamts10, Adamts13, Adamts16, Adh4, Afm, Agpat2, Agr3, Aif1, Aipl1, Aknad1, Allc, Alx1, Ano2, Armc7, Asf1b, Atp11a, Atp1b4, Aurkb,
Awat1, Axin1, Bace2, Bin3, Birc3, Bltp3a, Bpifa3, Bpifb2, Brca1, C10ORF2, C16ORF78, C3ORF30, C9ORF64, Caskin2, Casp8ap2, Cass4, Catsperb, Cavin1, Ccdc34, Ccne2, Cd164, Cd274, Cd300lg, Cd5, Cd79b,
Cd80, Cdkn2b, Chst3, Cldnd2, Cndp1, Cnih3, Col24a1, Cop1, Crabp2, Crh, Crip1, Dcdc5, Ddx11, Decr1, Derl3, Dnd1, Dnmt3a, Dpysl4, Drc10, Dsg2, Eif4ebp3, Elf4, Elmod3, Endog, Engase,
Enpp4, Entrep1, Ephb4, Erich1, Exoc3l2, Fam170a, Fan1, Fbxo17, Fhit, Fjx1, Frmd4b, Frs3, G6pc1, Gabra6, Gabrg1, Galm, Gba1, Gbe1, Gbx2, Gemin5, Gfer, Gjd2, Gpr139, Gpr45, Gpsm3,
Gramd2b, Greb1l, Grin3b, Gsdmd, Gsx2, H3c8, Hacd1, Heatr5a, Heatr6, Hilpda, Hoxd10, Hpx, Hspa12b, Hspa13, Hunk, Ift54, Igf1, Igfbp3, Il10ra, Il12rb1, Il20ra, Iqcj, Iqck, Irf7, Itgae,
Itgal, Itln1, Jkamp, Jmjd8, Kank3, Kcna6, Kcne3, Kcng1, Kcnj12, KIAA0391, Klhl25, Kpna2, Krt4, Krtcap2, Letmd1, Lgr5, Lipm, Lmo2, Lrrc10, Lrrc15, Lrrc8a, Lrriq4, Lyzl1, Mast4, Mcm3,
Mcm6, Mki67, Mlxipl, Mpz, Mr1, Mtr, Myh7, Myo18a, Nek6, Nfe2l2, Nkg7, Nlrc4, Nmu, Obi1, Ocm, Or10v1, Or2c1, Or2t6, Or51f2, Os9, Ovca2, P2ry14, Palb2, Paqr8, Pard6g,
Parvb, Pask, Patl2, Pcnx3, Pcsk4, Pde4b, Pear1, Pfkfb1, Pgm1, Pigv, Pigw, Pla1a, Pla2g4a, Pla2g4f, Plac8, Plin4, Plscr5, Pmel, Pou2f3, Pou4f1, Pou4f3, Ppp1r3a, Prodh2, Prpf40b, Prrg4,
Prss33, Prss35, Ptchd1, Ptcra, Ptpmt1, Ptpn18, Pts, Rad9b, Rasgrp3, Rassf2, Rbm19, Rbm4b, Reg3g, Rem1, Retn, Rftn2, Rgs19, Rims4, Rnf222, Rnf7, Rpf1, Rttn, Rufy4, S100a10, Samd3,
Saxo1, Sdr16c5, Sema4f, Setbp1, Setd7, Sfrp4, Sgo2a, Slamf1, Slc18a1, Slc22a13, Slc2a4, Slc2a5, Slc33a2, Slc6a6, SLCO6A1, Smoc2, Spata20, Spmap2l, Spn, Spopl, St8sia4, Stac, Stbd1, Stk3, Sycp3,
Syt8, Taf1d, Tbkbp1, Tbpl2, Tbx6, Tcfl5, Tent5d, Tesk1, Tex28, Thada, Thumpd2, Tmc1, Tmc4, Tmc6, Tmem114, Tmem160, Tmem169, Tmem204, Tmem54, Top2a, Traf4, Trip13, Trpm1, Trpv1, Tshb,
TTC30A, Ttc34, Tut1, Tut4, Txndc8, UTP14C, Utp15, Vrtn, Wbp2nl, Wdr72, Xpnpep2, Zbtb6, Zc3hav1l, Zdhhc21, Zfp488, Zfp503, Zfp524, Zfp618, Zfp750, Zfp786, Zfx, Zkscan17, ZNF362, ZNF408, ZNF438,
Znrd2

Down-regulated or lower (300):
A3galt2, Abcc10, Abhd13, Acot1, Adamts7, Add3, AKR1C4, Alas1, Amz2, Anapc1, Anapc4, Angel1, Ankrd45, Ano1, Aqp3, Arcn1, Arhgap23, Arhgap9, Arsk, Aspscr1, Asrgl1, Atat1, Atf7ip, Banp, Bbs9,
Bcl2l14, Bcl9, Bicdl2, Blk, Bptf, Bri3bp, C11ORF30, C16ORF91, C19ORF70, C6ORF201, C7ORF25, C9ORF78, Cacfd1, Cacng1, Calr, Cbfa2t2, Ccdc51, Cdcp2, Cdnf, Cdx1, Cga, Chd4, Chl1, Chrnd, Cib4,
Cirbp, Clic1, Cmklr1, Cnpy3, Col13a1, Creb3l2, Crebbp, Cry1, Ctps2, Cul1, Cxcr5, Cyp11a1, Cyp27b1, Cysltr2, Dcaf12, Dchs1, Dclk2, Dclre1a, Dctn5, Dctn6, Depdc1a, Derl1, Dgkg, Dhrs7b, Dhx8,
Dlg1, Dlg5, Dnai4, Dop1b, Dph2, Dtnb, Edem2, Ednrb, Eef1d, Eif2b1, Eif4b, Ell, Ero1a, Exoc3, Fam161b, Fcho1, Fem1c, Fgf17, Flcn, Flot1, Frmd8, FUT10, Fzd5, Gabra1, Gdap1l1,
Get3, Gga1, Gipc2, Git2, Gja4, Gjd3, Glt6d1, Gpbp1, Gpr119, Gpr162, Hexd, Hsf2bp, Hsf5, Hus1b, Hvcn1, Il23a, Irf2bp1, Irs2, Irx1, Isg20, Itgam, Itgb7, Itih4, Itm2a, Kcnk16,
Kcnn4, Kdelr1, Kdm6b, Kif22, Kif2b, Klf3, Klhdc4, Klhdc7a, Klhl29, Lamb1, Lin37, LOC100505767, Lpp, Lrrc4, Lrrn3, Lrrtm1, Lsm11, Lsm5, Maff, Mat2b, Matr3, Mccc2, Mcl1, Med30, Mettl25b,
Mon1b, Mospd2, Mprip, Mrpl38, Mrpl48, Mrpl51, Mrps10, Psap, Mybl1, N4bp2l2, Ncam2, Ndfip1, Ndufa5, Niban2, Nme6, Nop14, Nphp3, Nr2f2, Ntan1, Nudt3, Nusap1, Olig2, Osbpl2, Oxnad1, Pabir1,
Parp2, Pcdhgb5, Pcnx1, Pcp4, Pdzd8, Phf10, Pigs, Pigyl, Plk2, Plod2, Plxnb3, Pnp, Pogk, Pola2, Ppa2, Ppif, Prdm11, Prpf19, Prpf6, Psmc3ip, Psrc1, Ptprz1, Qrfpr, Rab3a, Ranbp9,
Rangap1, Rasgrf1, Rasl12, Rbm17, Rbm28, Rbm8a, Rela, Rhot2, Ribc2, Ripk1, Rnf38, Rnf8, Rpl7, Rrp7a, Rrs1, Rsl24d1, Samsn1, Scn5a, Sdad1, Sem1, Senp1, Senp6, Serpinb8, Serpinf2, Sesn2,
Set, Sh3gl2, Sike1, Slc16a13, Slc19a3, Slc27a1, Slc29a3, Slc39a4, Slc46a3, Smtnl1, Smyd5, Snap25, Snapc2, Sntn, Snx18, Spon1, Sqor, Srfbp1, Stx3, Stxbp5, Sugp2, Svep1, Syngr2, Taf4, Taf8,
Tbc1d10a, Tcp1, Tdrkh, Telo2, Tfeb, Tgm1, Tia1, Tigd3, Tinf2, Tm2d3, Tmed10, Tmem150a, Tmem165, Tmprss11e, Tnfrsf17, Tpk1, Trappc6a, Tril, Trim17, Trim38, Trim6, Trim60, Trp53i11, Trpm7, Tubgcp2,
Txnl4a, U2af2, Ubl3, Ubl4b, Ubqln1, Ubr7, Ugt1a1, Unc45a, Usp51, Vps4b, Wasf2, Wbp11, Wdr5, Whr1, Xrcc2, Ywhae, Zc3h10, Zcchc9, Zfand6, Zfp239, Zfp426, Zfp692, ZNF416, ZNF644, ZNF688
